Structure: ciliated cell
Species: Danio rerio
Database: Alliance of Genome Resources curated wild-type expression
Identifier: ZFA:0009032
Synonyms: ciliated cells
Parent terms: is a cell
Child terms with annotated genes: ciliated epithelial cell (16)
Aspect: zebrafish anatomy

Genes expressed here (4):
- jag2b (jagged canonical Notch ligand 2b): (Segmentation:20-25 somites, RNA in situ) PMID:40558673
- cetn4 (centrin 4): (Segmentation:26+ somites, RNA in situ) PMID:40558673
- pax2a (paired box 2a): (Segmentation:20-25 somites, RNA in situ) PMID:40558673
- cimap1b (ciliary microtubule associated protein 1B): (Segmentation:26+ somites, RNA in situ) PMID:40558673

Further genes annotated to more specific terms (16):
urp2 rabep1 mmrn2b mvp eif3i clu sox2 morn3 mfrp cobl hmgb1a slc16a2 celsr1a egfra urp1 pkd2l1
